Organism: Danio rerio
Source: Gene Ontology annotations
Aspect: biological process
Evidence codes: IDA direct assay; IMP mutant phenotype

Genes annotated directly (1):
- cemip2 (cell migration inducing hyaluronidase 2): acts upstream of or within, IMP PMID:28118600 | involved in, IDA PMID:28118600

GO term: positive regulation of vascular endothelial growth factor signaling pathway
Any process that activates or increases the frequency, rate or extent of vascular endothelial growth factor signaling pathway.
Identifier: GO:1900748
Synonyms: activation of vascular endothelial growth factor signalling pathway; activation of VEGF signaling; activation of VEGF-activated signaling pathway; positive regulation of vascular endothelial growth factor signalling pathway; positive regulation of VEGF signaling; positive regulation of VEGF-activated signaling pathway
Parent terms: is a positive regulation of signal transduction; is a regulation of vascular endothelial growth factor signaling pathway
Regulates: positively regulates vascular endothelial growth factor signaling pathway
